Set: unphosphorylated
Species: Homo sapiens
Database: Harmonizome dataset Phosphosite Textmining Biological Term Annotations
Set type: biological term
Association: protein-biological term associations by occurrence of biological term in abstracts of publications describing phosphosite on protein
Measurement: association by text-mining

Genes (204):
STAT1, DBI, HSF1, DISC1, PLN, TH, CREB1, INSR, TEK, POLR2A, CAMK1, GSK3B, CTNNB1, PLK1, LBR, HNRNPA3, TP53, CORO1A, YWHAZ, RGS5, NEFH, CREM, CDK16, PAK1, KHSRP,
PPP1R9B, EIF2S1, RPS6, EPOR, BARD1, CREBBP, XRCC4, CDC25C, PSEN1, MLXIPL, JDP2, RXRA, CDKN1B, PECAM1, NFATC2, FGA, DAB1, RB1, GAST, STAT5A, PTK2, THRA, GSTP1, AMPH, PTPN6,
CHEK2, EFNB2, H3C1, HNRNPD, ELAVL1, JUN, PGR, MAPKAPK2, DNM1L, CALD1, PSRC1, CNN1, ADAM15, FPR1, SPTB, IGF1R, TP53BP1, CFTR, PRKCA, NPM1, RAF1, SAMHD1, PRKACA, IRF5, NKX2-5,
PDGFRA, BBC3, ABL1, MAPK3, STMN1, CSNK2B, RELA, STK3, CTLA4, GAP43, ODC1, F3, CDC25B, TNNI3, ETV5, CDK5R2, PRKN, SLC4A4, H1-6, MAD2L1, CEBPB, PAK2, SSB, ITGB1, DUSP16,
AP2M1, BRCA1, MAPT, YWHAQ, AURKA, CFL1, PCSK9, ITGB2, CSN1S1, KIF22, RGS19, FOXO3, RCHY1, RARA, LMTK1, ERBB2, FOXO4, CDK5R1, NOS3, CBLB, SLBP, RPS6KB1, CDK9, AQP4, PIN1,
NF2, RPA2, NEK3, RCAN1, VCL, CSF1R, FMR1, MIP, AKT1, GJA1, SRC, RYR2, SIRT2, CAD, CDK1, DMTN, MAPK12, PXN, USO1, ITGB3, SMAD2, NCF4, FHIT, CSNK1A1, NRL,
KRT8, BAD, CDH1, ZYX, C3, PLCG2, FXYD1, MAZ, YWHAB, PLK4, NUMBL, PITX2, LRP1, PPP1R2, PLCG1, MYLK, MAPK8IP1, MOB1B, BCL2L11, GNG12, PDPK1, FGF2, CRYAB, TSC2, H2AX,
NFKBIB, HSPB1, EPHA3, OLIG2, RND3, NR4A1, AR, STMN2, MYBPC3, CDK2, EPHB2, MAPK1, PRKCH, TAGLN2, TAL2, ID2, PAH, DCLRE1C, CD44, MET, PDE6G, MAP2K1, CDC6, CIITA, DSTN,
RPLP2, NUMB, RACK1, MDM2
